lung induction (GO:0060492)
Mus musculus, miEAA, GO Annotations indirect mature

microRNAs (12):
- mmu-miR-3966
- mmu-miR-185-5p
- mmu-miR-200a-3p
- mmu-miR-203-5p
- mmu-miR-324-3p
- mmu-miR-680
- mmu-miR-434-3p
- mmu-miR-3072-3p
- mmu-miR-370-3p
- mmu-miR-690
- mmu-miR-9-5p
- mmu-miR-5125
